Organism: Xenopus laevis
Source: Alliance of Genome Resources disease annotations
Evidence codes: IEA electronic annotation

Associated genes (4):
- creb1.S (cAMP responsive element binding protein 1 S homeolog): implicated via orthology, IEA based on CREB1 (Hsa)
- ppargc1a.L (PPARG coactivator 1 alpha L homeolog): implicated via orthology, IEA based on PPARGC1A (Hsa)
- ppargc1a.S (PPARG coactivator 1 alpha S homeolog): implicated via orthology, IEA based on PPARGC1A (Hsa)
- creb1.L (cAMP responsive element binding protein 1 L homeolog): implicated via orthology, IEA based on CREB1 (Hsa)

Disease: malignant fibrous histiocytoma
The most commonly diagnosed soft tissue sarcoma. It is a neoplasm with a fibrohistiocytic appearance found chiefly in later adult life, with peak incidence in the 7th decade.
Identifier: DOID:1907
Synonyms: Fibroxanthosarcoma; malignant fibrohistiocytic tumor; malignant fibrohistiocytic tumors; malignant fibrous histiocytomas; malignant fibroxanthoma; MFH
Parent terms: is a sarcoma; is a histiocytoma; is a undifferentiated sarcoma
